tyrosinemia type II
Xenopus tropicalis, Alliance of Genome Resources disease annotations

A tyrosinemia that has material basis in deficiency of hepatic tyrosine aminotransferase located in the liver and is characterized by keratitis, painful palmoplantar hyperkeratosis, mental retardation, and elevated serum tyrosine levels.

Identifier: DOID:0050725
Synonyms: hereditary tyrosinemia type II; oculocutaneous tyrosinemia; Richner-Hanhart syndrome; Richner-Hanhart syndromes; Richner-Hanhart syndrome, tyrosinosis, oculocutaneous type; type 2 tyrosinemia
Parent terms: is a skin disease; is a liver disease; is a tyrosinemia
Evidence codes: IEA electronic annotation

Associated genes (1):
- tat (tyrosine aminotransferase): implicated via orthology, IEA based on TAT (Hsa)
